# Host

Organism: Homo sapiens
Source: Enrichr library Jensen COMPARTMENTS
Set type: proteins located in a subcellular compartment
Resource: http://compartments.jensenlab.org/

Genes (14):
TAP1, PI4KA, DYNLT1, IFIT1, AQP1, LMAN1, AXL, PI4K2A, FMR1, TAP2, BICD1, TMEM229A, RAB29, SCO1
